GO term: glucosamine 6-phosphate N-acetyltransferase activity
Species: Bos taurus
Database: Gene Ontology annotations
Description: Catalysis of the reaction: D-glucosamine 6-phosphate + acetyl-CoA = N-acetyl-D-glucosamine 6-phosphate + CoA + H+.
Identifier: GO:0004343
Synonyms: glucosamine-phosphate N-acetyltransferase activity
Parent terms: is a N-acetyltransferase activity
Aspect: molecular function
Evidence codes: IEA electronic annotation

Genes annotated directly (1):
- GNPNAT1 (glucosamine-phosphate N-acetyltransferase 1): enables, IEA
